Compound: promethazine
Species: Homo sapiens
Database: DSigDB
Evidence: text mining of abstracts

Genes named with it (3):
- CDT1 (chromatin licensing and DNA replication factor 1): PMID 20563580, 20563580, 20563580, 22764578, 22764578
- CYP2C8 (cytochrome P450 family 2 subfamily C member 8): PMID 21297307, 19948161, 20083051, 20083051, 22912565
- GALP (galanin like peptide): PMID 21880544, 23643576, 22912565, 24031715, 22764578
